SERPINB11 (Homo sapiens): relations recorded in curated interaction databases

SERPINB11 interacts with CPE (IntAct/BioGRID) [PMID 26186194, 28514442, 33961781]; DNLZ (IntAct/BioGRID) [PMID 26186194, 28514442, 33961781]; HSPA5 (BioGRID) [PMID 26186194]; ITPA (IntAct/BioGRID) [PMID 26186194, 28514442]; LMF1 (BioGRID) [PMID 26186194]; SIL1 (IntAct/BioGRID) [PMID 28514442]; TUBA1A (BioGRID) [PMID 26186194]; TUBA4A (IntAct/BioGRID) [PMID 28514442]; WDTC1 (BioGRID) [PMID 33961781]; ZNG1C (IntAct/BioGRID) [PMID 26186194, 28514442, 33961781].